Curated Gene Ontology annotations of one organism
Evidence codes: ISS sequence or structural similarity

ATP binding (molecular function, GO:0005524)
- PGK (Phosphoglycerate kinase): enables, ISS

phosphoglycerate kinase activity (molecular function, GO:0004618)
- PGK: enables, ISS

Organism: Clonorchis sinensis
